Gene-disease associations from all sources, text mining included, DisGeNET
Organism: Homo sapiens

Small Intestinal Sarcoma: MYH11
Small Lymphocytic Lymphoma with Plasmacytoid Differentiation: IGH, PAX5
Small abnormally formed scapulae: FGFR3, SOX9
Small airways disease: COPD, PTAFR, ADAM9, PLF
Small bowel obstruction: PER2, NOD2
Small cell carcinoma of ovary: SMARCA4, CALCA
Small cell carcinoma of the ovary, hypercalcemic type: TP53
Small cell carcinoma, hypercalcemic type: SMARCA4
Small cell glioblastoma: EGFR, GFAP, IDH1, PTEN
Small cell neuroendocrine carcinoma of bladder: EGFR, ERG
Small cerebellar cortex: TBC1D24
Small cervical vertebral bodies: ACVR1, KIAA0586, CSPP1
Small distal femoral epiphysis: COL11A1
Small epiphyses of the phalanges of the hand: COMP
Small eyes: WDR19
Small finger: IHH
Small foramen magnum: FGFR3, FLNB, TRAF7
Small forehead: TFAP2A, KDM5C, PIGN, IFT57
Small hypothenar eminence: RPL11
Small intestinal infarction: SERPINC1, PROC
Small intestine carcinoid: APC, MUTYH, SDHD
Small placenta: IGF1, LMNA, MUSK, ZMPSTE24, PHGDH
Small plaque parapsoriasis: TSPYL2
Small posterior fossa: MRE11, DKK1
Small proximal tibial epiphyses: COL11A1
Small scrotum: BMP4, PTPN11, FARSB
Small toe: DYNC1H1
Small, conical teeth: ATP6V1B2, BPTF, TP63, ATP6V0A2
Smear Layer: CALCR, TIMM8A, MLRL
Smith-Lemli-Opitz Syndrome, Type I: DHCR7
Smith-Lemli-Opitz Syndrome, Type II: DHCR7
Smokeless tobacco keratosis: CDKN2A, TP53
Smokers' cough: COPD
Smoldering Systemic Mastocytosis: KIT, IFNG, IL1B, VIP
Smooth muscle antibodies positive: FAS, FASLG, CASP10, ITCH
Snail-like ilia: SLC35D1
Sneddon Syndrome: ADA2, ADA, ARSA
Sodium deficiency (disorder): AGT, MALAT1
Soft Tissue Tumor of Uncertain Differentiation: CD34
Soft tissue perineurioma: ABL1, ADD3, PEG10
